# GOBP_ESTABLISHMENT_OF_PROTEIN_LOCALIZATION_TO_ORGANELLE

Organism: Mus musculus
Source: MSigDB 2026.2.Mm, GO biological process

establishment of protein localization to organelle

Members (408):
Srprb, Txnip, Lrp2, Fermt1, Zic1, Phip, Srp9, Ifng, Elavl1, Ipo7, Tomm7, Nedd4, Chp2, Kpna4, Ssr3, Pex13, Rab7, Akap1, Eps15, Atg14, Il10ra, Vps37c, Ipo11, Pex2, Hsp90ab1,
Lypla1, Sec61b, Srp19, Cd68, Oxa1l, Ryr2, Jak2, Scarb2, Nr4a1, Sprn, Nup155, Ipo5, Chp1, Get1, Tnfrsf1a, Mon1a, Pot1b, Pex5, Ran, Fam53a, Fam170a, Insig2, Pttg1ip2, Tomm20, Cox18,
Sec61a1, Rab3gap1, Tsc2, Bag3, Npm1, Dyrk1a, Herpud1, Srpra, Adar, Cdk1, Macroh2a1, Mir208b, Grin2a, Mon1b, Bid, Nos3, Brca2, Ddx5, Nup35, Kpna1, Apod, Lrwd1, Tpr, Spcs2, Kpnb1,
Tsg101, Angpt1, Gga3, Tgs1, Ift122, Mmp12, Gpn1, Prkd1, Srp14, Ufm1, Zdhhc12, Ei24, Appl2, Nabp2, Smurf1, Nup98, Hyal2, Phb2, Gckr, Nup160, Timm17a, H1f5, Nbr1, Stam, Ect2,
Gm24105, Lamp1, Xbp1, Lyset, Lmna, Ipo8, 1700009N14Rik, Hnf4a, Grpel1, Ptpn23, Wrap53, Laptm5, Pex10, Spidr, Pik3r1, Timm23, Spg11, Mtx3, Nup153, Sec61a2, Hgs, Sgtb, Kcnq3, Lamp3, Sirt6,
Gbp4, Ctcfl, Sqstm1, Tnfaip3, Pex16, Zdhhc19, Vps53, Sec63, Sgta, Dnlz, Parp1, Timm21, Tcp1, E2f3, Smo, Trp53, Ubr5, Rpain, Pola2, Efcab7, Ap3b1, Edem1, Nup188, Grpel2, Hacl1,
Stk4, Atf2, Timm17b, Zfand2b, Arxes2, Pex5l, Ubl4a, Golph3, Cdh1, Ing1, Maip1, Pml, Ipo4, Sec61g, Mapk1, Agap3, Pot1a, Lonp2, Rab11a, Pex14, Csrp3, Pttg1ip, Cubn, Becn1, Zc3h12a,
Zpr1, Kpna7, Ppp3r1, Six2, Pik3c3, Snx16, Sh3kbp1, Bcl3, Igf2r, Lrrk2, Ap4m1, Gper1, Epm2a, Snupn, Rasl2-9, Kpna3, Cbl, Tnpo3, Pik3r2, Rn7s6, Prickle1, Zdhhc15, Samm50, Pkig, Hspa4,
Syk, Folr1, Ywhab, Agtr2, Mtch1, Man1a, Mon2, Tomm20l, Pom121, Tomm40, Cry2, Fgf9, Romo1, Ptpn5, Ddx56, Lamp5, Rab10, M6pr, Tram1, Vps41, Bmal1, Il33, Agt, Srp54c, Tmco6,
Vps4a, Wbp2, Tnpo2, Nfatc3, Hspa8, Nup133, Med1, Tomm34, Tram1l1, Sorl1, Cd36, Lamp2, Nup88, Insig1, Sec62, Nipbl, Shh, Usp9x, Pex12, Hcls1, Akap5, Spdya, Cct6a, Fam53c, Psen1,
Ubr4, Ptgs2, Tspan17, Hspa5, Appl1, Vps25, Nup50, Ap3d1, Dnajc19, Jup, Stat3, Kcnq2, Kat5, Mtch2, Srp54a, Srp72, Pex26, Tgfb1, Mapk14, Bag6, Hikeshi, Hdac3, Usp7, Clu, Moap1,
Mbtps1, Tram2, Gm24576, Lrsam1, Neurl1b, Mtx2, Bax, Ranbp2, Heatr3, Ipo13, Vps28, Tmem126a, Pck1, Rab8b, Timm44, Pex1, Nup85, Hsp90aa1, Neurl3, Ipo9, Vps36, Pex19, Ate1, Kpna6, Bcs1l,
Tomm22, Trim28, Ywhae, Nf1, Pom121l2, Sumo1, Rab3gap2, Cdkn1a, Gli3, Ep300, Folr2, Spcs1, Nfkbia, Pex6, Pkia, Zfp827, Acd, Vps54, Macf1, Cwh43, Six3, Trim37, Tbk1, Gpn3, Zfand6,
Fam53b, Ppp3ca, Zfyve16, Eif4enif1, Tnpo1, Macroh2a2, Vps37d, Ranbp6, Nup62cl, Lhcgr, Pik3r4, Mtx1, Nup93, Uaca, Cfl1, Tek, Ndp, Stk3, Arxes1, Bmp4, Terf1, Sec13, Lep, Mdfic, Il6,
Traf3ip2, Tspan10, Dmap1, Akt1, Nutf2, Kpna2, Gnptab, Snf8, Brca1, Prkcd, Tardbp, Nup62, Ncoa4, Drd1, Nolc1, Flna, Zfand2a, Pex7, Pex39, Vps8, Nup107, Timm50, Igtp, Srp68, Akirin2,
Nup54, Cabp1, Dnajc15, Irgm2, Glp1r, Rbm22, Nup214, Spcs3, Rab23, Prkcq, Gcc2, Tert, Mavs, Get3, Vps37a, Hm629797, Notch1, Ptpn22, Tomm40l, Get4, Gm49336, Pex3, Vps37b, Golph3l, Mbtps2,
Abra, Sort1, Tomm70a, Hdac6, Pam16, Kcmf1, Ruvbl2, Irgm1

Exact source: GO:0072594
